lymphoid follicle
Homo sapiens, Harmonizome dataset TISSUES Text-mining Tissue Protein Expression Evidence Scores

A small collection of lymphoid tissue found in such organs as the intestines. (BRENDA Tissue and Enzyme Source Ontology, BTO_0002684)

Set type: tissue
Association: protein-tissue associations from automated text-mining of biomedical literature
Measurement: association by text-mining

Genes (236):
CXCL13 CRNN LTBR CD79A CD4 BCL6 FDCSP PRNP CXCR5 CD68 CR2 CCL21 LTB FSCN3 CD40 FSCN2 CD5 CR1 VCAM1 FSCN1 AICDA TNFSF13B CD19 B3GAT1 CCL19
LTA ICAM1 CD40LG CTSC PTPRC FCGR2B FCAMR CD320 ALYREF BCR CCL20 FCER2 CD38 PHYH CCR7 ITGA4 CD22 TNF LYZ TNFRSF1A FUT4 MADCAM1 PDPN C3 PICALM
KLHL27 DHCR7 TIA1 CCR6 GCSAM CXCL12 CD83 PAX5 BCL2 IRF4 THY1 CD81 SLC35B2 IL7 POU2AF1 NT5E NGFR ITGAL ALPG ALPL ALPP DSP TSPAN4 JAG2 ICAM3
CD34 CD209 ITGAM CD69 CD86 ALK GZMB LARS1 LAMP3 IL6 CCND1 HBA1 IGHV1-2 CD79B CD7 F8 ACP3 CD55 HBA2 CSTA PTGIS JCHAIN CD276 CCR5 PAX2
CD1B SELL UCMA PIGR HAVCR1 PDLIM7 CALD1 CD44 TNFRSF9 MALT1 HSD3B7 DEFB104B FOXP3 IL7R IL1B NCAM1 IGHV4-34 IL1A NOD2 CXCR3 PAXBP1 TNFRSF13C CD80 IL4 CD163
FTL FTH1 KRTAP1-3 CD27 REL KRTAP1-1 S100A9 MCM3 OAT STATH SDC1 IL25 ITGA3 PCNA ITGA5 PRKX TG TGFB1 TNFRSF8 MFGE8 TNFRSF17 TCIM ALB GPR183 NENF
BCL10 RAG1 CH25H CD9 CD74 SEBOX GP2 HECA NUB1 CCL5 CCL13 IL2 LY75 KIFBP TLR5 DEFA4 SERPINA9 TNFRSF1B SEMA4D CD8B NKX2-3 SIRPA DEFA6 IL2RA S1PR1
GNAI3 ENO2 HLA-DRB1 JUP CLEC4M CDSN HAS1 KLF3 TRAF1 BCL3 SIGLEC10 RELB ITGAX FAM3C IGHV5-51 GNAI2 IGHV4-39 IL23R DNTT PAG1 DPP10 CLEC2A CD24 SELENOI TNFSF11
AHSP CASP3 TXNIP IGHV3-9 DOCK2 EDA CAVIN2 CD58 CCL22 CCL18 RAG2 CASP8 FOXO1 MMP14 BCL2L11 TNFAIP2 LMO2 C2 ICOS CHRM4 IL15 TSPAN1 NAAA ADD2 OCA2
RGS16 TNFSF9 NDUFAB1 BACH2 NTRK3 MC1R ADAM10 MET COCH CLUH CD1E
